Organism: Mus musculus
Source: Enrichr library MGI Mammalian Phenotype Level 4 2024
Set type: genes associated with a phenotype
Resource: http://www.informatics.jax.org/

Genes (20):
Tert, Tubb4a, Galc, Klk6, Hivep2, Htt, Nos2, Olig1, Susd4, Ptprc, Sox10, Mmp9, Nr1h2, Plp1, Prkab1, Mmp12, Zfp24, Wwox, Eif2b5, Akr1c6

Set: Decreased Oligodendrocyte Number MP:0009808
